Organism: Gallus gallus
Source: Gene Ontology annotations
Aspect: biological process
Evidence codes: IEA electronic annotation

Genes annotated directly (1):
- ASCL1 (achaete-scute family bHLH transcription factor 1): involved in, IEA

GO term: cerebral cortex GABAergic interneuron differentiation
The process in which a relatively unspecialized cell acquires specialized features of a GABAergic interneuron residing in the cerebral cortex.
Identifier: GO:0021892
Parent terms: is a cerebral cortex neuron differentiation; is a GABAergic neuron differentiation
